DG(18:3(9Z,12Z,15Z)/18:2(9Z,12Z)/0:0)
Homo sapiens, Harmonizome dataset HMDB Metabolites of Enzymes

Link: http://www.hmdb.ca/metabolites/HMDB07306
Set type: metabolite
Association: protein-metabolite associations by manual literature curation
Measurement: association by literature curation

Genes (120):
- PRKD3 (protein kinase D3)
- RACGAP1 (Rac GTPase activating protein 1)
- AGK (acylglycerol kinase)
- PLEKHM1 (pleckstrin homology and RUN domain containing M1)
- PNPLA3 (patatin like domain 3, 1-acylglycerol-3-phosphate O-acyltransferase)
- KSR1 (kinase suppressor of ras 1)
- PRKD2 (protein kinase D2)
- STAC (SH3 and cysteine rich domain)
- MYO9B (myosin IXB)
- ARHGEF28 (Rho guanine nucleotide exchange factor 28)
- PNPLA2 (patatin like domain 2, triacylglycerol lipase)
- PITPNM1 (phosphatidylinositol transfer protein membrane associated 1)
- TRPC7 (transient receptor potential cation channel subfamily C member 7)
- PLCB1 (phospholipase C beta 1)
- RAF1 (Raf-1 proto-oncogene, serine/threonine kinase)
- DGKD (diacylglycerol kinase delta)
- CDC42BPA (CDC42 binding protein kinase alpha)
- DGKE (diacylglycerol kinase epsilon)
- DGAT2L6 (diacylglycerol O-acyltransferase 2 like 6)
- PLCD4 (phospholipase C delta 4)
- SNTG1 (syntrophin gamma 1)
- AWAT1 (acyl-CoA wax alcohol acyltransferase 1)
- RASGRP4 (RAS guanyl releasing protein 4)
- DAGLA (diacylglycerol lipase alpha)
- ARHGAP45 (Rho GTPase activating protein 45)
- LPL (lipoprotein lipase)
- PLCB4 (phospholipase C beta 4)
- PRKCB (protein kinase C beta)
- AKAP13 (A-kinase anchoring protein 13)
- DGKQ (diacylglycerol kinase theta)
- ROCK1 (Rho associated coiled-coil containing protein kinase 1)
- CIT (citron rho-interacting serine/threonine kinase)
- PRKCH (protein kinase C eta)
- TNS2 (tensin 2)
- PRKCQ (protein kinase C theta)
- DGAT2 (diacylglycerol O-acyltransferase 2)
- PNLIPRP1 (pancreatic lipase related protein 1)
- PLPP2 (phospholipid phosphatase 2)
- VAV3 (vav guanine nucleotide exchange factor 3)
- STAC2 (SH3 and cysteine rich domain 2)
- RASSF1 (Ras association domain family member 1)
- PRKCZ (protein kinase C zeta)
- PLCG1 (phospholipase C gamma 1)
- DGKG (diacylglycerol kinase gamma)
- PRKCG (protein kinase C gamma)
- ARHGEF2 (Rho/Rac guanine nucleotide exchange factor 2)
- PLCH2 (phospholipase C eta 2)
- GAL3ST1 (galactose-3-O-sulfotransferase 1)
- MOGAT2 (monoacylglycerol O-acyltransferase 2)
- PRKD1 (protein kinase D1)
- MOGAT3 (monoacylglycerol O-acyltransferase 3)
- PRKCI (protein kinase C iota)
- RASSF5 (Ras association domain family member 5)
- PLCB3 (phospholipase C beta 3)
- PRKCD (protein kinase C delta)
- PRKCA (protein kinase C alpha)
- PNLIPRP3 (pancreatic lipase related protein 3)
- LIPE (lipase E, hormone sensitive type)
- DGKI (diacylglycerol kinase iota)
- CDS2 (CDP-diacylglycerol synthase 2)
- DGKB (diacylglycerol kinase beta)
- TRPC6 (transient receptor potential cation channel subfamily C member 6)
- PDZD8 (PDZ domain containing 8)
- LIPF (lipase F, gastric type)
- LIPG (lipase G, endothelial type)
- PLCB2 (phospholipase C beta 2)
- RASGRP1 (RAS guanyl releasing protein 1)
- RASGRP3 (RAS guanyl releasing protein 3)
- VAV2 (vav guanine nucleotide exchange factor 2)
- PLPP1 (phospholipid phosphatase 1)
- PNLIP (pancreatic lipase)
- ARAF (A-Raf proto-oncogene, serine/threonine kinase)
- CHN1 (chimerin 1)
- KSR2 (kinase suppressor of ras 2)
- ARHGAP29 (Rho GTPase activating protein 29)
- PLPP3 (phospholipid phosphatase 3)
- UNC13A (unc-13 homolog A)
- DGAT1 (diacylglycerol O-acyltransferase 1)
- DGKH (diacylglycerol kinase eta)
- PLCH1 (phospholipase C eta 1)
- CDC42BPG (CDC42 binding protein kinase gamma)
- RASGRP2 (RAS guanyl releasing protein 2)
- PLCG2 (phospholipase C gamma 2)
- CEL (carboxyl ester lipase)
- PLCE1 (phospholipase C epsilon 1)
- RAPGEF2 (Rap guanine nucleotide exchange factor 2)
- CDIPT (CDP-diacylglycerol--inositol 3-phosphatidyltransferase)
- CDS1 (CDP-diacylglycerol synthase 1)
- PLEKHM1P1 (pleckstrin homology and RUN domain containing M1 pseudogene 1)
- DGKK (diacylglycerol kinase kappa)
- VAV1 (vav guanine nucleotide exchange factor 1)
- TRPC3 (transient receptor potential cation channel subfamily C member 3)
- ROCK2 (Rho associated coiled-coil containing protein kinase 2)
- PNPLA4 (patatin like domain 4, phospholipase and triacylglycerol lipase)
- PLCZ1 (phospholipase C zeta 1)
- PGS1 (phosphatidylglycerophosphate synthase 1)
- LIPC (lipase C, hepatic type)
- UNC13C (unc-13 homolog C)
- PNLIPRP2 (pancreatic lipase related protein 2 (gene/pseudogene))
- DAGLB (diacylglycerol lipase beta)
- PLCD3 (phospholipase C delta 3)
- MYO9A (myosin IXA)
- PLEKHM3 (pleckstrin homology domain containing M3)
- CDC42BPB (CDC42 binding protein kinase beta)
- PLCD1 (phospholipase C delta 1)
- MOGAT1 (monoacylglycerol O-acyltransferase 1)
- DGKZ (diacylglycerol kinase zeta)
- DEF8 (differentially expressed in FDCP 8 homolog)
- SGMS1 (sphingomyelin synthase 1)
- PRKCE (protein kinase C epsilon)
- UNC13B (unc-13 homolog B)
- DGKA (diacylglycerol kinase alpha)
- GMIP (GEM interacting protein)
- SGMS2 (sphingomyelin synthase 2)
- BRAF (B-Raf proto-oncogene, serine/threonine kinase)
- CHPT1 (choline phosphotransferase 1)
- CHN2 (chimerin 2)
- AWAT2 (acyl-CoA wax alcohol acyltransferase 2)
- PCYT1A (phosphate cytidylyltransferase 1A, choline)
- STAC3 (SH3 and cysteine rich domain 3)
